Set: RLN1
Species: Homo sapiens
Database: Harmonizome dataset Pathway Commons Protein-Protein Interactions
Description: relaxin 1. Relaxins are known endocrine and autocrine/paracrine hormones, belonging to the insulin gene superfamily. In humans there are three non-allelic relaxin genes, RLN1, RLN2 and RLN3, where RLN1 and RLN2 share high sequence homology. The protein encoded by this gene is synthesized as a single-chain polypeptide but the active form consists of an A chain and a B chain linked by disulfide bonds. Relaxin is produced by the ovary, and targets the mammalian reproductive system to ripen the cervix, elongate the pubic symphysis and inhibit uterine contraction. It may have additional roles in enhancing sperm motility, regulating blood pressure, controlling heart rate and releasing oxytocin and vasopressin. [provided by RefSeq, Jan 2013] (NCBI Entrez Gene Database, 6013)
Link: http://www.ncbi.nlm.nih.gov/gene/6013
Set type: interacting protein
Association: protein-protein associations from low-throughput or high-throughput protein-protein interaction data
Measurement: association by data aggregation

Genes (4):
- E2F1 (E2F transcription factor 1)
- MAX (MYC associated transcriptional regulator X)
- MYC (MYC proto-oncogene, bHLH transcription factor)
- RXFP1 (relaxin family peptide receptor 1)
